Organism: Homo sapiens
Source: Human Phenotype Ontology gene annotations

Genes with this phenotype in their diseases (1):
- COL2A1 (collagen type II alpha 1 chain): Stickler syndrome type 1 (OMIM:108300, 9/22)

Further genes annotated to more specific terms (1):
- PHF6 (PHD finger protein 6)

Phenotype: Morbus Scheuermann
A developmental growth retardation of the vertebral end plates that may lead to secondary destruction of the vertebral end plates and protrusion of the nucleus pulposus into the vertebral body (so called Schmorl's nodes as seen on x-rays).
Identifier: HP:0010891
Synonyms: Calve disease; Juvenile osteochondrosis of the spine; Scheuermann disease; Scheuermann kyphosis; Sherman's Disease
Parent terms: is a Abnormal vertebral morphology; is a Juvenile aseptic necrosis
Child terms with annotated genes: Scheuermann-like vertebral changes (1)
